Organism: Rattus norvegicus
Source: MSigDB C2, Enrichment Map gene sets
Note: members projected from human orthologs

Genes (21):
- Actl6a (actin-like 6A)
- Axin1 (axin 1)
- Cdkn2a (cyclin-dependent kinase inhibitor 2A)
- Gsk3b (glycogen synthase kinase 3 beta)
- Hbp1 (HMG-box transcription factor 1)
- Kat2a (lysine acetyltransferase 2A)
- Kat5 (lysine acetyltransferase 5)
- Max (MYC associated transcriptional regulator X)
- Myc (MYC proto-oncogene, bHLH transcription factor)
- Pak2 (p21 (RAC1) activated kinase 2)
- Pin1 (peptidylprolyl cis/trans isomerase, NIMA-interacting 1)
- Pml (PML nuclear body scaffold)
- Ppp2ca (protein phosphatase 2 catalytic subunit alpha)
- Ppp2r5a (protein phosphatase 2, regulatory subunit B', alpha)
- Ruvbl1 (RuvB-like AAA ATPase 1)
- Ruvbl2 (RuvB-like AAA ATPase 2)
- Skp2 (S-phase kinase associated protein 2)
- Supt7l (SPT7 like, STAGA complex subunit gamma)
- Taf9 (TATA-box binding protein associated factor 9)
- Trrap (transformation/transcription domain-associated protein)
- Zbtb17 (zinc finger and BTB domain containing 17)

Pathway: PID_MYC_PATHWAY
